Organism: Mus musculus
Source: UniBind robust binding sites (part 2 of 3)
Method: ChIP-seq peaks with a well-placed motif match, within 1000 bases of a transcription start site; from most of the collection's experiments

Genes with a site, most supported first, continued:
Gm2754, Gm6353, Gm48418, Gm4806, ENSMUSG00000113233, ENSMUSG00000077218, ENSMUSG00000077270, ENSMUSG00000065233, Gm47518, Gm24499, ENSMUSG00000065327, Gm3086, ENSMUSG00000089153, Tmx1, Gm47290, Gm48866, ENSMUSG00000113878, ENSMUSG00000114028, Daam1, Gm26709, Slc38a6, Gm47619, ENSMUSG00000073000, Gm25926, Tmem229b,
Gm5654, ENSMUSG00000097729, ENSMUSG00000112701, Gm23817, Erh, Slc39a9, Srsf5, Ttc9, Dpf3, Ptgr2, Fcf1, Arel1, Gm26531, Cipc, Samd15, Gm48572, Nrxn3, ENSMUSG00000080680, Gm48700, Gtf2a1, Sel1l, ENSMUSG00000113236, ENSMUSG00000059695, Gm6863, Gm47566,
Gm47372, Ttc8, Gm47116, Gm26839, Gm47206, ENSMUSG00000113268, Ttc7b, Gpr68, ENSMUSG00000064424, Tc2n, Gm37019, Gm47042, Ifi27, Serpina1f, ENSMUSG00000091902, Serpina11, ENSMUSG00000091553, Gsc, ENSMUSG00000114826, Syne3, 1700121N20Rik, Gm16085, Mir341, Mir1188, Mok,
4921507G05Rik, Ankrd9, A530016L24Rik, ENSMUSG00000113830, Crip2, ENSMUSG00000102479, Ighv1-48, ENSMUSG00000106077, Rnu7-ps1, ENSMUSG00000088797, Macc1, ENSMUSG00000113091, Gm9280, Gm48685, Gm17177, Gm49287, Gm47853, Gm47905, Gm46401, ENSMUSG00000076407, Gm9742, Gm48257, Adarb2, ENSMUSG00000072421, Gm48870,
Gm48889, Gm48871, ENSMUSG00000114138, Zmynd11, Gm47404, ENSMUSG00000097009, Gm25496, Gm5445, Prl2c3, Gm48527, Gm48589, Tbce, Gm48096, Psma2, Mrpl32, Gm20043, A530046M15Rik, ENSMUSG00000113290, Mplkip, Sugct, ENSMUSG00000095025, Gm48799, Gm48800, Trgj1, Stard3nl,
Gm18131, 9330199G10Rik, Gpr141, Gm47727, Gm50481, Or1f12, ENSMUSG00000085331, Mir1983, Zfp184, Gm11280, H4c9, ENSMUSG00000105433, Vmn1r193, Vmn1r-ps104, Vmn1r202, Vmn1r210, Vmn1r-ps114, Vmn1r214, ENSMUSG00000113440, H3c8, ENSMUSG00000105109, H3c6, H2bc7, H2ac7, ENSMUSG00000105924,
H3c3, H2ac5-ps, ENSMUSG00000106595, H1f1, Ripor2, Nrsn1, ENSMUSG00000082161, Gm11351, Gm11356, Prl8a9, Prl7b1, Prl7a1, Gm11360, E2f3, Gm11369, Serpinb1-ps1, Gm11382, Gm47662, Gm11383, Serpinb6c, Bphl, Gm6129, Gm40909, Gm47149, Gm47150,
Prpf4b, ENSMUSG00000113170, 1700011B04Rik, Cdyl, Fars2, Gm48763, Gm47751, ENSMUSG00000114828, Eef1e1, ENSMUSG00000114300, Ofcc1, Gm7201, Mir5124a, Gm26877, Gm32184, ENSMUSG00000088527, ENSMUSG00000112983, Gm47728, Gm34084, ENSMUSG00000062282, Gm22960, Gm18807, 4931429P17Rik, Zfp169, ENSMUSG00000053181,
Mirlet7a-1, Tes3-ps, ENSMUSG00000113254, Gm37872, ENSMUSG00000063166, Gm46415, Grk6, Tmed9, Lect2, ENSMUSG00000098962, Gm48176, Mir6369, 4921517D22Rik, A530065N20Rik, Gm48500, ENSMUSG00000114663, Ctsq, ENSMUSG00000114495, Gm47848, Ctsm, Cts3, ENSMUSG00000113626, ENSMUSG00000094096, ENSMUSG00000093874, Gm23855,
Gm48690, Aopep, Gm16132, ENSMUSG00000113807, Slc71a2, ENSMUSG00000114162, Gm47249, ENSMUSG00000063905, Gm48167, ENSMUSG00000091347, Gm49532, ENSMUSG00000114327, Gm48413, Zfp595, Fastkd3, Mtrr, Gm26844, ENSMUSG00000113299, Gm48819, Gm4052, Gm4057, Ftl1-ps2, Zfp825, Cast, Gm48234,
Gm48302, Gm48254, ENSMUSG00000114522, Gm4813, ENSMUSG00000114634, Gm4936, ENSMUSG00000114379, Gm49223, Gm46396, Gm47649, Gm8546, Gm37727, Gm37054, Arsb, Gm47210, Scamp1, Gm48287, Gm48316, Gm46389, Crhbp, Gm23955, Ankrd31, Gm48609, Gm5086, Rps18-ps6,
Gm29501, Gm18134, Zfp366, Map1b, Naip1, Gm41041, ENSMUSG00000104214, Gm47008, ENSMUSG00000114730, Cd180, Gm47849, Gm47851, Or1j23-ps1, Rab3c, ENSMUSG00000114775, ENSMUSG00000086201, Mtrex, Dhx29, Mir449c, Cdc20b, Gm9848, Gm34586, Gm47464, Itga2, Gm26349,
Tcstv1a, Tcstv3, Gm3476, Rpp14, Fhit, Gm22053, ENSMUSG00000089785, Synpr, Or2t6, Gm48859, ENSMUSG00000098478, Gm21738, Gm48157, Gng2, Kcnk5, Dnajc9, Anxa7, ENSMUSG00000114967, Gm17105, Gm18215, Il17rd, ENSMUSG00000088615, Ccdc66, Sfmbt1, ENSMUSG00000115370,
Eaf1, Timm23, Parg, 1700024G13Rik, Gm30083, Gm49201, ENSMUSG00000072616, Gm25204, ENSMUSG00000093383, ENSMUSG00000088714, Sh2d4b, Gm8127, ENSMUSG00000089901, ENSMUSG00000115056, Gm49111, BC061237, Gm8256, ENSMUSG00000093949, Gm49183, Gm49181, Txndc16, Gpr137c, Gm49194, ENSMUSG00000115275, Gm15217,
Gm15221, Cdkn3, ENSMUSG00000115410, Gm8353, 4930447J18Rik, ENSMUSG00000062081, ENSMUSG00000115790, 4933429O19Rik, Naa30, Armh4, Gm8417, Or4l15, Or4n4b, ENSMUSG00000096731, Ttc5, Rnase12, Gm49245, Vmn2r88, Gm49076, Gm16617, Gm8586, Snord8, Or10g1b, Gm43550, Trav3-4,
Trdv4, Traj28, Traj27, ENSMUSG00000105501, Prmt5, 1700123O20Rik, Cirop, Gm17772, Gm49020, Fitm1, Psme1, Gm49378, Ltb4r1, Mcpt9, Gzme, Gm22498, Gm48906, ENSMUSG00000114952, Eef1akmt1, 1700039M10Rik, Gm22738, Gm25614, ENSMUSG00000075288, Gm47694, Mir719,
ENSMUSG00000114642, Ebpl, Gm49298, Rps12-ps2, 4930556J02Rik, Gm26916, ENSMUSG00000098967, Dleu2, ENSMUSG00000097997, ENSMUSG00000098626, Gm47953, ENSMUSG00000114260, Neil2, ENSMUSG00000090785, 9630015K15Rik, Scara5, ENSMUSG00000057913, 4930438E09Rik, ENSMUSG00000102999, Sorbs3, Gm49417, Fhip2b, Xpo7, Mir687, Snora31,
Tsc22d1, Gm4291, Lacc1, Dnajc15, Gm48959, Akap11, Dgkh, Gm49046, ENSMUSG00000115175, Tcstv-ps6, 9630013A20Rik, Gm49059, Gm48942, Gm23509, Gm48964, Gm48983, Gm25831, ENSMUSG00000100172, Fbxl3, Gm6145, Gm4775, Gm23459, Gm9335, Rpl27a-ps2, ENSMUSG00000115606,
Gm26255, Gm5209, 4930424E08Rik, ENSMUSG00000084476, ENSMUSG00000085615, ENSMUSG00000115652, Gm54621, Gm49286, Gm16374, C7, ENSMUSG00000098565, Gm7666, Gm2245, Gm38282, Lifr, Gm49206, ENSMUSG00000115591, Gm49247, ENSMUSG00000095663, ENSMUSG00000078850, Gm46508, Gm49250, Lmbrd2, Skp2, Il7r,
Gm21973, Gm49106, Gm49107, 1810049J17Rik, Pdzd2, ENSMUSG00000103130, Gm49113, Gm49118, Gm49119, ENSMUSG00000115266, Gm2638, Gm41277, Gm49140, Gm49160, Gm8341, Gm19207, ENSMUSG00000098821, Gm38234, ENSMUSG00000105214, Gm23980, Gm48918, ENSMUSG00000115047, Gm49729, Gm22810, ENSMUSG00000115355,
Gm48956, ENSMUSG00000115204, Gm41279, ENSMUSG00000115138, ENSMUSG00000115568, ENSMUSG00000115543, Trio, ENSMUSG00000094704, ENSMUSG00000115012, Gm49216, Gm49215, 1700084J12Rik, ENSMUSG00000089072, Matn2, Stk3, BC048602, Ywhaz, Zfp706, Gm26766, Gm15940, Ncald, Gm35019, Gm3362, Gm22353, Klf10,
Mir6951, Gm49077, Atp6v1c1, Gm45924, Cthrc1, ENSMUSG00000084562, Rims2, Dcstamp, ENSMUSG00000115230, Gm49254, Gm49255, 9330182O14Rik, Zfpm2, Abra, Gm49440, Ebag9, Sybu, Gm23343, ENSMUSG00000058463, Gm53014, ENSMUSG00000092643, Gm23665, Gm16300, Gm49185, Gm23848,
Eif3h, Gm48926, Aard, Gm26933, Colec10, Gm49036, 4930478E11Rik, Gm49257, ENSMUSG00000115200, Gm49211, Gm49213, Has2, Has2os, Slc22a22, Atad2, Ntaq1, Ndufb9, Tatdn1, ENSMUSG00000115062, 4933412E24Rik, Tsg101-ps, ENSMUSG00000095939, ENSMUSG00000115169, Gm49242, Dnaaf11,
Tmem71, Gm49408, Mir30b, Gm26621, Mir30d, Gm37296, Gm19199, ENSMUSG00000095149, Mroh4, ENSMUSG00000101132, Gm37042, Ly6g2, Ccdc166, Plec, Mir1942, Fbxl6, Slc52a2, Rbfox2, Gm49411, Apol7a, Gm36245, Myh9, Cimip4, Gm49481, Mpst,
Lgals1, Nol12, Gm10865, ENSMUSG00000106626, Gm49520, Gtpbp1, Cbx6, ENSMUSG00000115971, ENSMUSG00000088219, Gm49553, Mir5113, Mrtfa, 4930483J18Rik, Zc3h7b, Cyp2d22, Tdg-ps, Gm46525, Gm49435, ENSMUSG00000075511, Pacsin2, Ttll1, ENSMUSG00000116041, Phf21b, Gm29666, Upk3a,
Gm49523, Siral2, Atxn10, Gm49469, A930027H12Rik, Creld2, Alg12, Mlc1, Klhdc7b, Cntn1, Pdzrn4, Gm30564, Pus7l, LOC100043315, ENSMUSG00000093529, Gm41392, Slc38a4, Endou, Vdr, Senp1, Ccdc184, Or5bs2, Arf3, Prkag1, Gm49437,
ENSMUSG00000116506, Gm49478, ENSMUSG00000096448, Gm17349, Gpd1, ENSMUSG00000115856, ENSMUSG00000084688, Smim41, Krt88, Krt84, ENSMUSG00000115983, ENSMUSG00000115903, Gm53017, Itgb7, Sp1, Atf7, Gm25141, Hoxc5, Mir615, Smug1, Hnrnpa1, Zfp385a, Gtsf2, Gm52946, Or2c1,
Adcy9, Hmox2, Sec14l5, Gm49534, Gm23706, Gm25805, Hapstr1, Nubp1, Clec16a, Mrtfb, Ifitm7, Bmerb1, Gm49538, ENSMUSG00000116102, Gm49644, Ppm1f, Sdf2l1, Lztr1, Smpd4, Dgcr6, Cdc45, Ufd1, ENSMUSG00000106567, Gm18748, Iglv3,
Lamp3, Abcf3, Gm15760, Gm49746, Alg3, Eif4g1, Gm9536, Map3k13, Rfc4, ENSMUSG00000116733, Gm6630, Gm49514, Sst, Tprg1, ENSMUSG00000098103, Tmem207, Ostn, Atp13a4, 4632428C04Rik, Gm20040, Atp13a3, Lsg1, Gm49755, Gm49736, ENSMUSG00000083853,
Pak2, Bex6, Tnk2, Gm26769, Muc13, Kalrn, Hacd2, ENSMUSG00000116840, Pdia5, Parp9, Dtx3l, Stfa1, Cstdc5, Gm15845, Slc15a2, Eaf2, Golgb1, Gsk3b, Arhgap31, B4galt4, ENSMUSG00000095894, Gm49739, ENSMUSG00000094605, Qtrt2, Usf3,
Gm17928, Slc9c1, Gm6903, Gm49585, Tmprss7, Phldb2, ENSMUSG00000095243, ENSMUSG00000087732, ENSMUSG00000084503, G730013B05Rik, Gm29686, Mir5118, Gm26369, Zbtb11, Pcnp, Cdc50c, Ftdc2, ENSMUSG00000099074, Or5k16, Or5k17, Or5h25, Or5ac16, Or5ac20, Gm49609, Nsun3,
Gm49627, Csnk2a2ip, Gm49631, Vgll3, ENSMUSG00000095506, Gm49651, ENSMUSG00000116562, Gm49657, 4931420L22Rik, Gm18918, Gm22797, Gm49676, Gm15553, Samsn1, Gm26915, Gm7501, Gm11146, ENSMUSG00000116803, Mir155, ENSMUSG00000088249, Gm49568, 4930556C24Rik, ENSMUSG00000116799, Gm32624, Gm38477,
Rpl31-ps4, Gm33255, Krtap21-1, Gm23655, Krtap7-1, ENSMUSG00000065811, A930006K02Rik, Gm49626, Gm49625, Itsn1, ENSMUSG00000087190, Kcne2, 1810053B23Rik, Gm49725, Gm52975, Cldn14, Gm23692, Gm15971, Erg, Lca5l, ENSMUSG00000117324, Fam3b, Gm49792, ENSMUSG00000116813, ENSMUSG00000101133,
ENSMUSG00000095747, Gm26622, Synj2, Gm2808, ENSMUSG00000116644, Gm15426, C87487, Gm8492, Gm17728, Gm17748, ENSMUSG00000117290, Gm49808, Gm16168, Gm28118, ENSMUSG00000117061, Mrgprh, Tcte2, Gm49936, Gm34567, Gm38551, ENSMUSG00000116647, Tbp, Rgmb, ENSMUSG00000116934, ENSMUSG00000096849,
Gm5165, Lix1, Fpr-rs5, Gm49963, Ppp2r1a, Gm49761, Vmn1r236, ENSMUSG00000076137, Gm50433, Zfp945, ENSMUSG00000093685, Vmn2r-ps132, 6330415G19Rik, Npw, Rpsa-ps6, Rab11fip3, Atp6v0e, Gm20468, Nudt3, Gm49741, Bltp3a, ENSMUSG00000085846, Scube3, Gm49838, ENSMUSG00000097714,
Bnip5, Kctd20, ENSMUSG00000117080, Gm26885, Gm50250, Btbd9, Gm50244, Glo1, Dnah8, Gm50242, Gm50249, Tmprss3, Wdr4, Gm50103, Gm38099, Rps2-ps8, Gm50127, Wiz, Cyp4f39, Cyp4f37, ENSMUSG00000092602, Ndufa7, Rps28, Zbtb22, ENSMUSG00000092512,
H2-K1, H2-DMa, ENSMUSG00000081512, H2-Aa, H2-Eb2, Btnl1, Gm15329, Rnf5, Fkbpl, Gm20461, Snord52, Lsm2, Abhd16a, Csnk2b, Gpank1, Atp6v1g2, Nfkbil1, Mir6975, H2-Q4, ENSMUSG00000079505, Muc21, Sfta2, H2-T23, ENSMUSG00000073405, BC023719,
Gm9574, ENSMUSG00000044538, ENSMUSG00000092332, Rpl9-ps5, Gm20525, Gm20526, Gm25973, ENSMUSG00000090556, Ubd, Or2i1, Or11a4, Or12d13, Or1o11, Or14j3, Or14j4, ENSMUSG00000067189, Or10al6, Or14j1, Or14j7, ENSMUSG00000092390, Or10al7, Or2g7, Gm18833, Or2h15, Or2j3,
Gm49811, Gm20409, Gm49814, Esp31, Gm49816, Gm18784, Gm49827, Esp16, ENSMUSG00000118642, 9130008F23Rik, ENSMUSG00000117011, Pla2g7, Rcan2, Runx2, ENSMUSG00000096425, Hsp90ab1, Abcc10, ENSMUSG00000065808, ENSMUSG00000117269, Ppp2r5d, ENSMUSG00000084572, Guca1a, Gm20517, Bysl, Med20,
Tfeb, Nfya, Oard1, Tdrg1, Gm31143, ENSMUSG00000102744, Gm37248, Gm37593, Gm37176, Gm19197, Gm26291, Gm22654, ENSMUSG00000093740, Zfp119a, Zfp959, Zfp119b, Mpnd, Tnfaip8l1, Gm49842, Gm49849, Gm4512, Gm25800, ENSMUSG00000117060, Fer, ENSMUSG00000080455,
Mir6420, 4930583I09Rik, Gm18992, Gm49871, Ddx11, 1700016K05Rik, Ptprm, Gm49944, Gm15974, Epb41l3, Myl12a, Myom1, Lpin2, Smchd1, Snord92, Togaram2, Ypel5, ENSMUSG00000095729, Gm24475, Gm49883, Gm31818, Gm31759, Gm49863, Gm49984, Gemin6,
ENSMUSG00000094390, Pkdcc, Haao, Gm49982, ENSMUSG00000117398, ENSMUSG00000117566, Gm4719, ENSMUSG00000092706, 4930480K15Rik, Gm49989, ENSMUSG00000105064, Gm49994, Gm50005, Crem, Gjd4, Gm50053, Gm7532, Gm4834, ENSMUSG00000092816, Thoc1, ENSMUSG00000117552, Snrpd1, Mir1b, ENSMUSG00000095438, Mir1a-2,
Riok3, ENSMUSG00000117536, ENSMUSG00000117530, ENSMUSG00000117436, ENSMUSG00000087960, Gm10269, ENSMUSG00000095437, Tpgs2, AW554918, Gm49977, Gm6643, BC051408, ENSMUSG00000117473, ENSMUSG00000117638, Wdr33, Mir6361, ENSMUSG00000088077, Gm10548, Pkd2l2, ENSMUSG00000084467, Nme5, Gm22200, Lrrtm2, Gm50144, Paip2,
Spata24, Gm50318, 4930471G03Rik, ENSMUSG00000085172, Cd14, Tmco6, Ik, Gm6756, Gm37753, Pcdha6, Pcdhb14, Pcdhb19, Pcdhga1, Gm37118, Pcdhga8, Gm37165, Pcdhga12, Pcdhgc3, Gm38182, Ndfip1, Arhgap26, ENSMUSG00000085289, Pabpc2, Grxcr2, Tcerg1,
Gm54728, ENSMUSG00000088732, Gm10267, Gm50123, ENSMUSG00000098284, Gm26262, ENSMUSG00000095541, Lvrn, ENSMUSG00000094292, Gm6883, Gm50086, Srfbp1, Sncaip, Ppic, Cep120, Gm5507, Gm18087, Gm18739, Ctxn3, Ccdc192, 1700066O22Rik, ENSMUSG00000105951, ENSMUSG00000118327, Gm4841, Iigp1,
Camk2a, ENSMUSG00000093026, Mir378a, Gm8755, Spink13, Gm23581, St8sia3, ENSMUSG00000118375, Nars1, Gm50368, Gm50220, Gm50221, Gm37643, Gm50175, Gm25150, Pmaip1, Gm50156, Gm24679, Spire1, ENSMUSG00000088166, Gm50215, Gm50219, Gm50262, Gm50126, Gm17943,
ENSMUSG00000118294, ENSMUSG00000118004, Hdhd2, ENSMUSG00000118304, Gm50298, Zfp236, ENSMUSG00000118012, Mir5112, ENSMUSG00000118333, ENSMUSG00000118200, Fbxo15, Gm50369, Gm5824, Gm5971, ENSMUSG00000092792, Eif3s6-ps2, ENSMUSG00000093983, Tesmin, Tcirg1, Gstp1, Aip, ENSMUSG00000097233, Rbm4b, Gm50208, ENSMUSG00000043488,
Neat1, Frmd8, Dnajc4, Stip1, Plaat3, Slc22a26, Polr2g, Gm50322, Dagla, Vwce, Vps37c, Ms4a5, Gm38275, Ms4a6d, Gm44858, Or5an1b, Or5an6, Zfp91, Lpxn, Gm44505, ENSMUSG00000091014, Or5b21, Or5b104, Or5b105, Or5b109,
Or5b112, Or5b114, Or5b115-ps1, Or9q2, Or9i2, Or9i16, ENSMUSG00000118126, Prune2, Gm50276, Gcnt1, Rfk, ENSMUSG00000118270, ENSMUSG00000076305, Gm25437, Gm50212, ENSMUSG00000118109, C730002L08Rik, Gm50236, Gm3443, ENSMUSG00000098739, ENSMUSG00000098010, Gm50299, Apba1, Zng1, ENSMUSG00000084589,
Gm18380, Gm50101, Gm9895, Jak2, A930007I19Rik, Ranbp6, ENSMUSG00000084432, Cstf2t, Asah2, Lipo5, Gm8980, Gm50120, Ankrd1, Gm50147, Rpl10-ps6, Aldh18a1, Mir8091, Rrp12, R3hcc1l, ENSMUSG00000117880, ENSMUSG00000117958, Hif1an, Mrpl43, Twnk, ENSMUSG00000117848,
As3mt, ENSMUSG00000094400, Col17a1, Gsto2, ENSMUSG00000098916, Gm50325, Gm50326, Gm50330, Gm50331, Add3, ENSMUSG00000117981, Mir6715, ENSMUSG00000117827, Gm50279, Gm50296, Dennd10, Zfp950, Gm22365, Gm6020, Gm21060, Fam107b, Optn, Ccdc3, Gm13199, Gm13255,
ENSMUSG00000079603, Sfmbt2, Ankrd16, Gm37565, Vim, ENSMUSG00000102553, Cacnb2, Gm13324, Mir6419, Skida1, Mllt10, ENSMUSG00000109733, Gm13346, ENSMUSG00000065253, Gm13339, Gm13340, Apbb1ip, Gm13357, Acbd5, Mastl, Il1f10, ENSMUSG00000088571, Gm37139, ENSMUSG00000065798, Tubb4b,
Gm13358, Surf6, Gtf3c5, Setx, Spout1, Gm32316, Swi5, Gm43128, Gm43761, Dab2ip, Gm13438, Or1l4, Rc3h2, Gm17893, Gm13556, Nek6, ENSMUSG00000082508, Arpc5l, 1700019E08Rik, Gm13466, Gm23072, Gm13470, ENSMUSG00000082114, ENSMUSG00000080937, Epc2,
Gm28639, ENSMUSG00000081173, Gm13497, Tas2r134, Rbm43, Gm23315, Gm14032, Gm25388, Ermn, Gm11099, ENSMUSG00000086603, Cd302, ENSMUSG00000083195, Itgb6, Tank, Gcg, Ifih1, ENSMUSG00000085029, Csrnp3, Mir7224, ENSMUSG00000081257, Gm37747, Nostrin, Bbs5, Fastkd1,
Ppig, Myo3b, ENSMUSG00000086699, Gm13632, ENSMUSG00000085439, Sp3os, Gm11084, Chrna1, Chrna1os, Hoxd11, Mtx2, Gm13652, ENSMUSG00000100303, Ttn, ENSMUSG00000054510, ENSMUSG00000083691, Gm13674, ENSMUSG00000082494, Nckap1, Dusp19, Gm13676, Itgav, Gm13684, Fam171b, Calcrl,
Ctnnd1, Med19, Tmx2, Gm28635, Smtnl1, Or5ak23, Or5g23, Or2ah1, Or5ar1, Or5m11b, Or5m3b, Or8k17, Or8k53, Or8k26-ps1, Or5t7, Or8k3b, Or8k40, Or5t9, Or5t16, Or5aq6, Or5aq1, Gm13730, ENSMUSG00000083688, Or8w1, Or8m1-ps1,
Or5w18, Or12e16-ps1, Or9m1, Or5l14, Or5d36, Or5d40, Or4p7, Or4p22, Or4p4b, Or4a27, Or4p23, Or4c104, Or4c105, Or4c112, Or4c113, Or4c114, Or4c115, Or4a2, Or4a69, Or4c58, Or4c10b, Or4c52, Or4x12, Or4b1d, Nr1h3,
Ckap5, ENSMUSG00000083951, ENSMUSG00000081730, D930015M05Rik, Cry2, Tspan18, ENSMUSG00000106196, Gm13799, ENSMUSG00000080802, Gm10801, Ldlrad3, Apip, Gm37220, A930006I01Rik, ENSMUSG00000087473, Platr14, ENSMUSG00000077236, Paupar, Immp1l, Gm13916, Gm20638, Bdnf, Potefam1, Or4k40, Or4f4b,
Or4k42, Or4k50, Gm13922, Gm13928, Gm13929, Or4f58, ENSMUSG00000087106, Gm28492, G630016G05Rik, ENSMUSG00000086328, Spred1, ENSMUSG00000088497, Eif2ak4, Rmdn3, Chac1, Mapkbp1, Gm28042, ENSMUSG00000087458, Jmjd7, Zfp106, Mapda, Hypk, Serinc4, ENSMUSG00000081967, Trim69,
4930517E11Rik, Myef2, Ctxn2, ENSMUSG00000053615, Secisbp2l, Dtwd1, Fam227b, ENSMUSG00000088200, ENSMUSG00000074846, Mtln, ENSMUSG00000093203, ENSMUSG00000109931, AI847159, Nop56, Pced1a, Siglec1, Hspa12b, Gm14233, Rnf24, Gm14094, ENSMUSG00000085383, Gm14062, Kif16bos, Gm14082, Pcsk2os2,
Kat14, Pet117, 4933406D12Rik, ENSMUSG00000074739, Zfp120, Zfp1004, 4930556L07Rik, Fam110a, 6820408C15Rik, Zcchc3, Bpifb4, Pxmp4, a, Gm14227, Mipep-ps, Gss, ENSMUSG00000085010, Phf20, ENSMUSG00000088637, ENSMUSG00000087147, Slpi, Wfdc3, Acot8, Zswim3, Pltp,
Zfp663, Zfp334, Zmynd8, ENSMUSG00000085274, ENSMUSG00000083436, Gm14291, ENSMUSG00000085949, ENSMUSG00000082765, Gid8, Dido1, ENSMUSG00000088334, Myt1, ENSMUSG00000069125, Gm17308, Zfhx4, Zc2hc1a, Gm23592, Gm37616, Gm38001, Gm6236, Fabp4, Gm37831, Gm37244, Ralyl, ENSMUSG00000102215,
A930001A20Rik, Ythdf3, Gm30667, Gm30341, Gm37979, Mtfr1, Gm16093, Dnajc5b, Cp, Gm38323, Gm43675, ENSMUSG00000102866, ENSMUSG00000104295, Nlgn1, ENSMUSG00000074664, Slc2a2, Gm2979, Actl6a, Gm43668, ENSMUSG00000098795, Sox2ot, Gm6639, Dcun1d1, Acad9, Gm43205,
Qrfpr, Bltp1, Il2, ENSMUSG00000094007, Gm43484, Gm9845, ENSMUSG00000092891, Hspa4l, Gm44136, Larp1b, Gm22043, ENSMUSG00000105258, 2400006E01Rik, D3Ertd751e, ENSMUSG00000088535, Gm18843, Rpl23a-ps5, Gm37854, ENSMUSG00000102895, Gm37843, Gm37209, ENSMUSG00000104161, Gm43472, ENSMUSG00000105067, Trpc4,
Rfxap, ENSMUSG00000064904, 4933417G07Rik, Gm22784, ENSMUSG00000105389, Gm9645, ENSMUSG00000088570, Gm26166, Rpl13-ps6, ENSMUSG00000099052, P2ry12, Gm43589, Sucnr1, Tgif1-ps, Gm38326, ENSMUSG00000104489, Gm22433, Plch1, Gm22165, ENSMUSG00000094482, ENSMUSG00000095107, Gm37776, ENSMUSG00000103620, Gm26442, Veph1,
Mfsd1, 1110032F04Rik, Gm17641, Gm37380, Gm23484, Gm37784, Otol1, ENSMUSG00000103815, Gm37050, Gm17953, Rapgef2, Gm37973, Gask1b, ENSMUSG00000102191, ENSMUSG00000102514, 1700028M03Rik, Trim2, Fbxw7, Sh3d19, Cd1d2, Fcrl1, Hapln2, Gm37584, Rit1, Clk2,
Scamp3, Muc1, Pygo2, Pmvk, Gatad2b, ENSMUSG00000105350, Sprr3, Kprp, Lce3a, ENSMUSG00000106242, Tchhl1, Gm37430, ENSMUSG00000104460, ENSMUSG00000102462, ENSMUSG00000104338, Gm37882, Gm16584, Gm9141, ENSMUSG00000089696, Gm43743, Gm24920, Ensa, Gm43375, Bola1, H2ac21,
Gm15444, ENSMUSG00000106431, ENSMUSG00000093507, Gm38227, ENSMUSG00000097041, Pdzk1, 4930442L01Rik, Gm42820, Gm18982, Gm22505, Gm43467, Gm43242, Gm42678, Dennd2c, ENSMUSG00000054379, Gm43061, Gm10964, Ptpn22, ENSMUSG00000084760, Gm42696, ENSMUSG00000106063, Gm43696, Gm43581, Gm43585, Gm43847,
Ddx20, Inka2, I830077J02Rik, Gm42721, Chia1, Dram2, Cept1, Gm43070, Cd53, Gm35507, AI504432, Rbm15, Csf1, Gnai3, ENSMUSG00000083462, Psma5, Tmem167b, ENSMUSG00000081499, Aknad1, Fndc7, Ntng1, Prmt6, Gm19185, Amy1, Rtca

Transcription factor: Dux (double homeobox)
